# West Nile virus SPU116/89 membrane protein

Organism: Homo sapiens
Source: Enrichr library Virus-Host PPI P-HIPSTer 2020
Set type: human proteins that interact, or are predicted to interact, with a virus or viral protein
Resource: http://phipster.org/

Genes (16):
APP EP300 GRB2 RAD23B SFN SRC STAT1 STAT3 UBC UBD YWHAB YWHAE YWHAG YWHAH YWHAQ YWHAZ
